Phenotype: absent guard hair
Species: Mus musculus
Database: Mouse Genome Informatics, Mammalian Phenotype annotations of single-gene genotypes
Description: absence of the long, straight truncal hairs that contain two air cells in the medulla
Identifier: MP:0006365
Synonyms: absent monotrich hair
Parent terms: is a abnormal guard hair morphology

Genes whose perturbation gives this phenotype (10):
- Fgf20 (fibroblast growth factor 20): Fgf20<tm1.1Dor>/Fgf20<tm1.1Dor> PMID:23431057
- gs (glabrous): gs/gs
- Eda (ectodysplasin-A): Eda<Ta-6J>/Y PMID:14506134; Eda<Ta>/Y PMID:13103353; Eda<Ta>/Eda<Ta> PMID:13103353; 4 more
- Cux1 (cut-like homeobox 1): Cux1<tm1Mbu>/Cux1<tm1Mbu> PMID:11544187
- Ta33Hl: Ta33Hl/Ta33Hl; Ta33Hl/Y
- Edar (ectodysplasin-A receptor): Edar<dl>/Edar<dl> PMID:17148670; Edar<dl>/Edar<dl> PMID:892445; Edar<Tg(OVE1B)Ove>/Edar<Tg(OVE1B)Ove> PMID:2622338; 1 more
- Edaradd (EDAR associated via death domain): Edaradd<cr>/Edaradd<cr> PMID:24539712
- Dsg4 (desmoglein 4): Dsg4<arm>/Dsg4<arm>
- Traf6 (TNF receptor-associated factor 6): Traf6<tm1Jino>/Traf6<tm1Jino> PMID:12060722
- Tal44H: Tal44H/Y
